Organism: Homo sapiens
Source: Enrichr library Orphanet Augmented 2021
Set type: genes associated with a disease
Resource: http://www.orphadata.org/

Genes (101):
- LCP2 (lymphocyte cytosolic protein 2)
- CCL3 (C-C motif chemokine ligand 3)
- APOL3 (apolipoprotein L3)
- PLEK (pleckstrin)
- SLAMF1 (signaling lymphocytic activation molecule family member 1)
- TNFRSF14 (TNF receptor superfamily member 14)
- IGHM (immunoglobulin heavy constant mu)
- CCL4L2 (C-C motif chemokine ligand 4 like 2)
- MS4A4A (membrane spanning 4-domains A4A)
- GIMAP4 (GTPase, IMAP family member 4)
- MPEG1 (macrophage expressed 1)
- SPI1 (Spi-1 proto-oncogene)
- LGALS9 (galectin 9)
- SLAMF7 (SLAM family member 7)
- CCR5 (C-C motif chemokine receptor 5)
- SLAMF8 (SLAM family member 8)
- DPEP2 (dipeptidase 2)
- NCF4 (neutrophil cytosolic factor 4)
- DOK2 (docking protein 2)
- GPSM3 (G protein signaling modulator 3)
- CD1C (CD1c molecule)
- AOAH (acyloxyacyl hydrolase)
- TYROBP (transmembrane immune signaling adaptor TYROBP)
- CLEC10A (C-type lectin domain containing 10A)
- FPR3 (formyl peptide receptor 3)
- LSP1 (lymphocyte specific protein 1)
- IL1RN (interleukin 1 receptor antagonist)
- SIGLEC9 (sialic acid binding Ig like lectin 9)
- NCF1B (neutrophil cytosolic factor 1B (pseudogene))
- STAT5A (signal transducer and activator of transcription 5A)
- SLC15A3 (solute carrier family 15 member 3)
- LYZ (lysozyme)
- FCGR2B (Fc gamma receptor IIb)
- ITGB7 (integrin subunit beta 7)
- IL16 (interleukin 16)
- PIK3R5 (phosphoinositide-3-kinase regulatory subunit 5)
- ITGAX (integrin subunit alpha X)
- HCST (hematopoietic cell signal transducer)
- CD300A (CD300a molecule)
- FCER1G (Fc epsilon receptor Ig)
- CD52 (CD52 molecule)
- MMP9 (matrix metallopeptidase 9)
- TNFRSF1B (TNF receptor superfamily member 1B)
- HCK (HCK proto-oncogene, Src family tyrosine kinase)
- HCLS1 (hematopoietic cell-specific Lyn substrate 1)
- RNASE6 (ribonuclease A family member 6)
- RIPK3 (receptor interacting serine/threonine kinase 3)
- CD53 (CD53 molecule)
- CD48 (CD48 molecule)
- IFI30 (IFI30 lysosomal thiol reductase)
- IL10RA (interleukin 10 receptor subunit alpha)
- THEMIS2 (thymocyte selection associated family member 2)
- GIMAP5 (GTPase, IMAP family member 5)
- HK3 (hexokinase 3)
- IRF9 (interferon regulatory factor 9)
- ACP5 (acid phosphatase 5, tartrate resistant)
- VNN2 (vanin 2)
- IGHA1 (immunoglobulin heavy constant alpha 1)
- TLR8 (toll like receptor 8)
- CSF2RB (colony stimulating factor 2 receptor subunit beta)
- RTP4 (receptor transporter protein 4)
- LY86 (lymphocyte antigen 86)
- CYTIP (cytohesin 1 interacting protein)
- CYTH4 (cytohesin 4)
- NCF1C (neutrophil cytosolic factor 1C (pseudogene))
- HSPA7 (heat shock protein family A (Hsp70) member 7 (pseudogene))
- FOLR2 (folate receptor beta)
- LILRB2 (leukocyte immunoglobulin like receptor B2)
- ABI3 (ABI family member 3)
- CCR1 (C-C motif chemokine receptor 1)
- ARHGAP25 (Rho GTPase activating protein 25)
- CD74 (CD74 molecule)
- FCGR3A (Fc gamma receptor IIIa)
- TYMP (thymidine phosphorylase)
- CASP1 (caspase 1)
- JAML (junction adhesion molecule like)
- CD68 (CD68 molecule)
- SASH3 (SAM and SH3 domain containing 3)
- APOBR (apolipoprotein B receptor)
- LAPTM5 (lysosomal protein transmembrane 5)
- TAPBPL (TAP binding protein like)
- SIGLEC1 (sialic acid binding Ig like lectin 1)
- C1QA (complement C1q A chain)
- CCL4 (C-C motif chemokine ligand 4)
- ITGAM (integrin subunit alpha M)
- TMEM273 (transmembrane protein 273)
- CD4 (CD4 molecule)
- FGR (FGR proto-oncogene, Src family tyrosine kinase)
- BCL2A1 (BCL2 related protein A1)
- SIGLEC7 (sialic acid binding Ig like lectin 7)
- IL2RG (interleukin 2 receptor subunit gamma)
- CTSS (cathepsin S)
- AQP9 (aquaporin 9)
- NCF1 (neutrophil cytosolic factor 1)
- CD86 (CD86 molecule)
- NCF2 (neutrophil cytosolic factor 2)
- AIF1 (allograft inflammatory factor 1)
- TNFSF8 (TNF superfamily member 8)
- C3AR1 (complement C3a receptor 1)
- DHX58 (DExH-box helicase 58)
- ITGB2 (integrin subunit beta 2)

Gene list: Spondyloenchondrodysplasia ORPHA:1855
